Organism: Homo sapiens
Source: Harmonizome dataset DGIdb Drug Targets 2026
Set type: drug
Association: protein-drug associations by data aggregation and curation
Measurement: association by data aggregation

Genes (7):
- DRD3 (dopamine receptor D3)
- HTR7 (5-hydroxytryptamine receptor 7)
- DRD4 (dopamine receptor D4)
- HTR1A (5-hydroxytryptamine receptor 1A)
- DRD2 (dopamine receptor D2)
- ADRA2A (adrenoceptor alpha 2A)
- ADRA1A (adrenoceptor alpha 1A)

Gene list: PARDOPRUNOX
Link: https://dgidb.org/results?searchType=drug&searchTerms=PARDOPRUNOX
